Factor: Adf1 (Adh transcription factor 1)
Species: Drosophila melanogaster
Database: ChIP-Atlas target genes
Method: ChIP-seq peaks within 1 kb of the transcription start site, averaged over public experiments; at most 1,000 genes are listed

Genes ranked by mean peak score (1000):
ORY, cpo, CAP, Tsp, sesB, fz2, Oatp74D, CG6333, ftz-f1, Cbp20, CG7218, pnt, pdm3, Eip78C, Ctns, Svil, Argk1, par-1, CG4733, spir, larp, CG10348, rdx, mab-21, CG31183,
CG6006, px, Hr3, CG46321, shep, shn, Psc, jim, tws, tou, Ndf, Irk1, Hex-A, Pde11, CG4496, fru, wake, ssp3, bab2, aop, Cbl, Akap200, CG11362, cnc, CG31729,
Pdp1, CG3036, Octbeta2R, Vsx1, CG13631, mam, srp, Moe, Achl, CG33647, bol, CG4629, cbt, RhoGAP18B, Tlk, GstT4, atl, Wsck, skd, Pdss2, not, Snap29, CG5554, Ald1, apt,
inaE, Pdk1, CG42329, CG8468, tey, CycY, mfas, dmGlut, pnr, sdk, CG12769, cher, CG43736, Tango11, LBR, peb, zld, Ack, Fmr1, brk, CG7720, CG44325, emp, CG3829, CG1640,
Fim, CG9743, fog, mRpL23, CG9004, jigr1, Syx1A, CG42747, mxt, CG11927, Act5C, Vsx2, Itpr, Eip74EF, ClC-c, CG5235, t, bora, Kr-h1, corto, CG14434, drm, CG12206, sm, CrebA,
CG31689, ttk, Fas3, CG6959, Hnf4, stai, Exn, pigs, N, Reph, CG6154, HmgD, scrib, plum, lola, rt, DCP2, Smr, Lrch, CLIP-190, UGP, Mes2, PGRP-LB, dnc, E2f1,
cno, CG43711, l(3)07882, SF1, CG1695, Prps, CG7029, dmrt99B, Eip63E, Ssdp, CG7985, bi, Hexo2, Pak, CG30460, CG3777, cv-2, Lim1, CG2865, 18w, Spn27A, CG34310, psq, nord, CG10543,
Scp2, yin, CG2930, Svip, ham, hid, chas, Rbp6, vg, trol, CG4297, CG17698, Tet, sano, CG5953, su(r), kay, ct, CHES-1-like, ced-6, nuf, CG15365, pros, aru, CG42524,
sgg, Gs2, dbo, slbo, JYalpha, Adf1, Mnt, Hr38, CG9265, CG13894, ex, Sarm, Eip75B, CG13398, CG1628, Atpalpha, CG8180, Dys, wech, Eaat1, CG7326, Dora, IP3K2, Bsg, disco-r,
Hr4, Eip93F, scaf, dac, Rab40, CG42258, GLS, CG3764, mamo, l(2)k01209, rudhira, CG1578, Dpit47, Cph, CG14186, Ptpmeg2, btd, Ndae1, CG33080, disco, beta-Spec, IntS2, ap, Lmpt, CG13868,
Hk, milt, Pka-R1, mAChR-A, GstE12, Indy, abd-A, AMPdeam, aos, Btk, CG42788, l(3)neo38, CG18766, CG12581, tal-AA, tal-3A, tal-2A, tal-1A, CG4829, twz, Tpr2, Atf3, sfl, Vps8, Sin3A,
Cbs, repo, LPCAT, CG46306, CG13004, heca, Drip, Brr2, CG10516, CG33181, fray, CG7694, CG7900, Syp, CG4497, bbx, unc-4, Pp1-Y1, Rbp9, Snoo, Tat, Sobp, SK, Ran, Fas1,
CG31140, TRAM, noc, cv, PGAP1, Swim, Remo, Orai, Sdb, NK7.1, CycE, eya, Ypel, grh, bves, Stt3A, norpA, tsh, raptor, CG6891, CCKLR-17D3, CG5958, sbb, zyd, fng,
SteXh:CG42398, CG6340, e, G9a, CG3038, CG2059, CG1677, br, gce, SCAP, CG13954, CG7231, CG3097, Mur2B, CG8568, tnc, Gyc76C, CG42637, CG15249, fkh, Ptp4E, TM4SF, CG14448, ana, sdt,
alpha-Man-IIb, CG3638, CG2162, CG4914, CG13937, Amun, Cyp6v1, wat, CG8888, Cad87A, CG31211, chrb, mRpS26, CG13698, CG18545, Cdc6, gem, CG46319, nub, OtopLa, LpR1, rdgC, Sym, Madm, eIF2Bbeta,
Ugalt, Mp, CG32767, svr, CG42749, rhea, Hers, CG6163, Ste12DOR, CrebB, CG13101, Csk, CG34417, RYBP, CG8034, hoe1, RhoGAP19D, CG15399, CG1572, vri, Wnt6, Ca-alpha1T, spri, Ste:CG33247, Ste:CG33243,
Ste:CG33239, Ste:CG33237, Ste:CG33236, CG32772, betaTub60D, siz, upd2, Cyp309a1, Syn2, ATP8B, Kdm2, udd, Cul4, Mef2, Dab, CG30089, CASK, CG14478, CG31406, His4:CG33909, His4:CG33905, His4:CG33903, His4:CG33901, His4:CG33889, His4:CG33887,
His4:CG33885, His4:CG33883, His4:CG31611, His3:CG33866, His3:CG33863, His3:CG33860, His3:CG33857, His3:CG33854, His3:CG33851, His3:CG33848, His3:CG33845, His3:CG33842, His3:CG33839, His3:CG33836, His3:CG33833, His3:CG33830, His3:CG33827, His3:CG33824, His3:CG33821, His3:CG33818, His3:CG33815, His3:CG33812, His3:CG33809, His3:CG33806, His3:CG33803,
His3:CG31613, Nmdar1, CG43845, CG1208, B4, Top1, Mpc1, CG42613, Adhr, Adh, CG1812, lawc, ITP, Elp1, stumps, CG2004, CG1785, firl, Picot, CG42326, croc, Pka-C3, CG17746, CG31522, Cpr50Cb,
His2B:CG33910, His2B:CG33902, His2B:CG17949, CG32354, Maf1, ben, PAN3, Mhcl, Doa, pHCl-1, Sp1, Adgf-A2, Adgf-A, CG9514, puc, ptc, His2B:CG33908, His2B:CG33906, His2B:CG33900, His2B:CG33888, His2B:CG33886, His2B:CG33884, His2B:CG33880, His2B:CG33878, His2B:CG33870,
sima, His2A:CG33829, His2A:CG33826, His2A:CG33823, His2A:CG33820, His2A:CG33817, His2A:CG33814, His2A:CG31618, CG18599, His1:CG33813, His1:CG31617, Eglp4, Ppn, CG9932, CG31523, His1:CG33864, His1:CG33849, His1:CG33846, His1:CG33843, His1:CG33840, His1:CG33837, His1:CG33801, CBP, Gs1, Nna1,
Nt5b, His2A:CG33808, bond, Zasp52, Nost, His2B:CG33904, His2B:CG33898, His2B:CG33896, His2B:CG33894, His2B:CG33892, His2B:CG33890, His2B:CG33868, Fmo-2, CG7149, Ubi-p63E, UbcE2H, Akt, LysX, Aplip1, Su(z)2, rdgA, e(r), sd, CG3823, bsf,
Ntf-2r, msi, ImpL2, CG46460, nero, CG1910, Df31, CG31145, Trl, CG13743, Actn, CG5500, zf30C, CG16758, shot, jp, CG6231, eRF3, SC35, Dek, CG12071, CG7778, CG13907, CG17544, Rab35,
Drgx, sif, CG46320, Ugt303B3, Ldsdh1, Ste:CG33238, rgn, CG9003, CG9331, Kdm5, ush, Orp8, H15, simj, E(spl)mbeta-HLH, Der-1, ebd1, CG1764, SoxN, SNF4Agamma, CG4766, Atet, Snx27, mtd, scny,
rictor, Gyg, CG44245, dnd, OdsH, CG6678, E(spl)m3-HLH, Notum, bun, Ntan1, MESR6, CG46385, Lrr47, Fatp1, numb, CG9896, ZnT41F, CG4928, flap, Agpat1, gkt, Mad, sty, CG31091, spz,
Kah, Acsf2, hth, CG43248, CG42514, CG11629, Antp, Mob2, CycA, CG14441, mirr, Cam, Reg-2, tara, CG34398, Gug, CG6983, twit, tmod, CG11883, Cpr49Ae, prage, CG45491, CG45489, CG3348,
CG34228, sr, spidey, dpr14, chn, His2A:CG33865, His2A:CG33862, His2A:CG33850, His2A:CG33847, His2A:CG33844, His2A:CG33841, His2A:CG33838, His2A:CG33835, His2A:CG33832, oaf, Slh, Csp, CG11523, kirre, CG43867, H, kek1, CG43694, His2B:CG33882, Xe7,
Atg17, Ork1, Tm1, His2B:CG33876, His2B:CG33874, His2B:CG33872, CG45218, CG14891, nocte, galla-1, exu, Pits, Msr-110, CG2889, mdu, Ste:CG33246, cindr, subdued, kn, cic, Traf4, Iswi, CG33672, Mvk, lbe,
Pat1, Bx, Ste:CG33245, Ste:CG33244, CG34138, Ip6k, CG45486, dpp, CG12290, CG14442, CycT, Cyp301a1, lolal, Ziz, Ste:CG33242, Ste:CG33241, Muc26B, CG44838, ovo, CG3842, RpS19b, CG5854, CG34325, CG32572, nAChRbeta3,
Spp, HmgZ, unc-5, e(y)3, Rcd-1, Reg-5, PDZ-GEF, RalGPS, CG1637, CG12910, neur, Rala, MtnA, Gpo1, CG8500, raw, l(1)G0469, Prp16, eIF4H1, CG34015, CG32512, Ptx1, Imp, CG5290, CG4021,
CG34386, Trf2, CG15544, CG2225, CG33783, step, CG43051, raskol, Dll, CG5455, B-H1, Ctps, CG45071, zfh2, bru2, His1:CG33831, His1:CG33828, His1:CG33825, His1:CG33822, His1:CG33819, His1:CG33816, His1:CG33810, dpr20, CG11050, His4:CG33907,
aus, mid, CG33791, CG18170, CG12104, grn, L, CG7465, CG46310, His1:CG33852, His1:CG33807, His1:CG33804, CG8026, CG45085, CG4374, axed, Mmp2, CG8155, CG42394, Arf6, elB, dve, CG32369, CG16723, His4:CG33869,
twf, Cul2, CG42784, Abi, MEP-1, CG15211, His4:CG33881, His4:CG33879, His4:CG33877, tok, odd, Frq2, CG13630, spi, CG14676, His4:CG33875, His4:CG33873, His4:CG33871, osy, CG15483, Amph, nis, Fhos, bbg, RapGAP1,
CG9416, CG7991, CG46308, CG15784, CG14418, Ant2, imd, Dp1, CG31122, CG10864, ths, Ir48c, Sesn, CG46429, Acp62F, snz, Vha68-2, CG3788, luna, tai, hang, Smg6, Bcat, AnxB11, Pde8,
CG32797, rib, CG9674, Ste:CG33240, Hsp70Ba, CG13204, CG14960, beat-Vc, Npc2c, CG31089, ckn, aPKC, TfAP-2, Gpb5, jeb, Rh5, Pcyt1, Mondo, His4:CG33899, His4:CG33897, His4:CG33895, His4:CG33893, His4:CG33891, CG32313, mld,
sba, CanA-14F, CG6472, CG31141, AGO2, igl, Sema1a, Inos, CG9586, mino, CG42507, foxo, Mettl3, KrT95D, CG3770, CG15861, CG12017, pelo, whd, 5-HT1A, pyr, Polr1D, wcy, out, ich,
dlg1, MYPT-75D, Grx1t, CG9095, CG43347, IntS6, Rtel1, ttv, Cpr62Bb, Mnr, Acp33A, CG31445, Uba1, haf, CG43982, Wdr62, Hph, TP53INP, Rab26, SPoCk, Cln7, Elp6, brat, Dic1, CG18088,
CG17005, Ugt37A2, CG34268, CG34267, CG32813, CG31345, nrv1, CG7737, c-cup, CG12158, Nedd4, Jhbp13, moody, Mrtf, CG31093, His2A:CG33859, His2A:CG33856, His2A:CG33853, Cul5, CG45307, CG12438, Bicra, pes, amon, halo,
chk, CG45092, CG18132, fry, Pdcd4, MFS3, CG3408, Adss, RfC38, Idgf2, CG5888, CG4751, heph, dpr17, Tret1-1, Mec2, sqz, Liprin-gamma, CG13438, CG14505, CG13801, Bace, upd1, Cpr92A, CG13739,
beat-Va, Pex3, CG32147, for, CG6125, wry, ss, l(2)k05911, caup, Tango8, Sik3, RhoU, Naxe, Hsc70-3, Gr22e, D19B, Hgsnat, CG43293, CG43102, CG4041, CG34225, CG14974, sgl, aux, CG13137
